HJURP (Holliday junction recognition protein)
Homo sapiens, ChIP-Atlas target genes

Method: ChIP-seq peaks within 1 kb of the transcription start site, averaged over public experiments; at most 1,000 genes are listed

Genes ranked by mean peak score (72):
MTRNR2L2 MTRNR2L8 RGPD2 RGPD1 MTRNR2L9 RALGAPA1 MTRNR2L10 CYCS SPRTN EXOC8 PDE4C MVK STAT3 OSGEP MTRNR2L6 APEX1 ZNF56P FEM1A ANP32E SLC25A44 OPA3 MOK B2M ILF3 DDX39B
HNRNPA2B1 CCDC146 CBX3 WBP2 PPP1R15A RAB3A CRNKL1 CFAP61 ACBD4 WDR4 PLD3 PAK1 C19orf47 HSPA13 ECH1 JOSD2 TOMM7 RPL9 RPL13A LIAS SDHB TSACC CCT3 USP36 CSRNP1
ACY3 DNM2 STAU1 DDX27 RNF139 RPS13 PCNX3 DACT3 LIAT1 COX18 SYNGR4 MTA2 ASMTL RPL28 EVI5L DDX17 CDK4 ZNF547 TRAPPC2B ADI1 CDC50A STAT6
